# renal absorption

Organism: Homo sapiens
Source: Gene Ontology annotations
Aspect: biological process
Evidence codes: IBA biological aspect of ancestor; IDA direct assay; IEA electronic annotation; IMP mutant phenotype; ISS sequence or structural similarity; NAS non-traceable author statement; TAS traceable author statement

A renal system process in which water, ions, glucose and proteins are taken up from the collecting ducts, glomerulus and proximal and distal loops of the nephron. In non-mammalian species, absorption may occur in related structures (e.g. protein absorption is observed in nephrocytes in Drosophila, see PMID:23264686).

Genes annotated directly (16):
- AKR1C3 (aldo-keto reductase family 1 member C3): involved in, NAS PMID:16157291
- CLCNKA (chloride voltage-gated channel Ka): involved in, TAS PMID:8041726; IEA
- CLCNKB (chloride voltage-gated channel Kb): involved in, TAS PMID:8041726; IEA
- CLDN16 (claudin 16): involved in, IEA
- CLDN19 (claudin 19): involved in, ISS; IEA
- CLDN4 (claudin 4): involved in, ISS; IBA
- GNAS (GNAS complex locus): involved in, IMP PMID:25219572; IBA
- HBB (hemoglobin subunit beta): involved in, IMP PMID:18465053; IMP PMID:18974585
- KCNQ1 (potassium voltage-gated channel subfamily Q member 1): involved in, ISS; IEA
- KLHL3 (kelch like family member 3): involved in, IEA
- NHERF1 (NHERF family PDZ scaffold protein 1): involved in, ISS; IEA
- PRKACA (protein kinase cAMP-activated catalytic subunit alpha): involved in, IDA PMID:28534087; IBA
- PTH (parathyroid hormone): involved in, IDA PMID:19423690; IBA
- PTH1R (parathyroid hormone 1 receptor): involved in, ISS; IBA; IEA
- SLC15A2 (solute carrier family 15 member 2): involved in, ISS (has target start location blood; has target end location kidney; has input dipeptide)
- TRPV5 (transient receptor potential cation channel subfamily V member 5): involved in, IDA PMID:18768590; IDA PMID:28534087; IBA

Further genes annotated to more specific terms (21):
SLC12A3, SGK1, WNK3, AVP, HYAL2, EDNRB, SLC5A1, GSN, WNK4, MAGED2, SLC6A18, AVPR2, HAS2, AMN, SLC5A4, OXSR1, STK39, EDNRA, EDN1, SLC5A2, HNF1A

Identifier: GO:0070293
Synonyms: nephron absorption; renal reabsorption
Parent terms: is a renal system process
Child terms with annotated genes: renal D-glucose absorption (4); renal sodium ion absorption (13); renal water absorption (4); renal protein absorption (3); renal phosphate ion absorption (1); renal amino acid absorption (1)
